positive regulation of protein phosphorylation (GO:0001934)
Caenorhabditis elegans, WormEnrichr library GO Biological Process AutoRIF

Set type: genes linked to the term through PubMed papers that mention both

Genes (32):
- age-1 (Phosphatidylinositol 3-kinase age-1)
- alh-12 (Aldehyde dehydrogenase domain-containing protein)
- cdk-1 (Cyclin-dependent kinase 1)
- cdk-9 (putative cyclin-dependent kinase 9)
- daf-16 (Forkhead box protein O)
- daf-2 (Insulin-like receptor subunit beta;Protein kinase domain-containing protein;receptor protein-tyrosine kinase)
- dim-1 (Disorganized muscle protein 1)
- dkf-1 (Serine/threonine-protein kinase dkf-1)
- egg-4 (Inactive protein-tyrosine phosphatase egg-4)
- egg-5 (Inactive protein-tyrosine phosphatase egg-5)
- gpd-3 (Glyceraldehyde-3-phosphate dehydrogenase 3)
- gpr-1 (G-protein regulator 1)
- let-60 (Ras protein let-60)
- lev-11 (Levamisole resistant protein 11;Tropomyosin;Tropomyosin isoforms a/b/d/f;Tropomyosin isoforms c/e)
- lgg-1 (Protein lgg-1)
- lin-1 (ETS domain-containing protein)
- lin-45 (Raf homolog serine/threonine-protein kinase)
- lin-5 (Spindle apparatus protein lin-5)
- mbk-2 (Dual specificity tyrosine-phosphorylation-regulated kinase mbk-2)
- mcm-7 (DNA replication licensing factor MCM7)
- mpk-1 (Mitogen-activated protein kinase mpk-1)
- nmy-2 (Myosin-11)
- pcn-1 (Proliferating cell nuclear antigen)
- pie-1 (Pharynx and intestine in excess protein 1)
- pph-6 (Serine/threonine-protein phosphatase 6 catalytic subunit)
- prmt-1 (Protein arginine N-methyltransferase 1)
- saps-1 (Serine/threonine-protein phosphatase 6 regulatory subunit)
- ser-2 (G-protein coupled receptors family 1 profile domain-containing protein;Tyramine receptor Ser-2)
- ser-5 (G-protein coupled receptors family 1 profile domain-containing protein)
- sir-2.1 (NAD-dependent protein deacetylase sir-2.1)
- spt-4 (Transcription elongation factor SPT4)
- spt-5 (Transcription elongation factor SPT5)
